Organism: Schizosaccharomyces pombe
Source: Gene Ontology annotations
Aspect: molecular function
Evidence codes: IBA biological aspect of ancestor; IEA electronic annotation

Genes annotated directly (3):
- thi20: enables, IEA; IBA
- thi201: enables, IEA; IBA
- SPOM_SPCC18B5.05C: enables, IEA; IBA

GO term: phosphomethylpyrimidine kinase activity
Catalysis of the reaction: ATP + 4-amino-2-methyl-5-phosphomethylpyrimidine = ADP + 4-amino-2-methyl-5-diphosphomethylpyrimidine.
Identifier: GO:0008972
Parent terms: is a kinase activity; is a phosphotransferase activity, phosphate group as acceptor
